Organism: Homo sapiens
Source: Enrichr library Jensen COMPARTMENTS
Set type: proteins located in a subcellular compartment
Resource: http://compartments.jensenlab.org/

Genes (112):
- TRIM67 (tripartite motif containing 67)
- UBD (ubiquitin like modifier D)
- LRBA (LPS responsive beige-like anchor protein)
- PNLIP (pancreatic lipase)
- GLI3 (GLI family zinc finger 3)
- GH2 (growth hormone 2)
- GLMN (glomulin)
- TBP (TATA-box binding protein)
- SEC14L2 (SEC14 like lipid binding 2)
- NDUFS8 (NADH:ubiquinone oxidoreductase core subunit S8)
- FST (follistatin)
- ZP3 (zona pellucida glycoprotein 3)
- GSTO2 (glutathione S-transferase omega 2)
- AXIN2 (axin 2)
- MYO9A (myosin IXA)
- MCM6 (minichromosome maintenance complex component 6)
- LGALS13 (galectin 13)
- EFS (embryonal Fyn-associated substrate)
- ORC5 (origin recognition complex subunit 5)
- MT-CO1 (mitochondrially encoded cytochrome c oxidase I)
- IL18 (interleukin 18)
- ABI3 (ABI family member 3)
- NDUFS1 (NADH:ubiquinone oxidoreductase core subunit S1)
- DAZL (deleted in azoospermia like)
- ZFP36 (ZFP36 zinc finger CCCH-type)
- PGK1 (phosphoglycerate kinase 1)
- SERPINA7 (serpin family A member 7)
- PARVA (parvin alpha)
- SCGB1A1 (secretoglobin family 1A member 1)
- SPRTN (SprT-like N-terminal domain)
- HAPLN1 (hyaluronan and proteoglycan link protein 1)
- LIN9 (lin-9 DREAM MuvB core complex component)
- MCM7 (minichromosome maintenance complex component 7)
- STAB2 (stabilin 2)
- CSH2 (chorionic somatomammotropin hormone 2)
- ZP2 (zona pellucida glycoprotein 2)
- HM13 (histocompatibility minor 13)
- DBF4 (DBF4-CDC7 kinase regulatory subunit)
- TNFRSF10C (TNF receptor superfamily member 10c)
- HPSE (heparanase)
- MANBA (mannosidase beta)
- ABCB6 (ATP binding cassette subfamily B member 6 (LAN blood group))
- NDUFS7 (NADH:ubiquinone oxidoreductase core subunit S7)
- HBS1L (HBS1 like translational GTPase)
- MED28 (mediator complex subunit 28)
- RXFP1 (relaxin family peptide receptor 1)
- KLK11 (kallikrein related peptidase 11)
- E2F2 (E2F transcription factor 2)
- CHD1 (chromodomain helicase DNA binding protein 1)
- SORBS3 (sorbin and SH3 domain containing 3)
- FYN (FYN proto-oncogene, Src family tyrosine kinase)
- CD82 (CD82 molecule)
- RPTOR (regulatory associated protein of MTOR complex 1)
- ACD (ACD shelterin complex subunit and telomerase recruitment factor)
- TSC1 (TSC complex subunit 1)
- REN (renin)
- UBA2 (ubiquitin like modifier activating enzyme 2)
- CDC7 (cell division cycle 7)
- DPT (dermatopontin)
- ALPP (alkaline phosphatase, placental)
- RXRA (retinoid X receptor alpha)
- SERPINH1 (serpin family H member 1)
- HDAC8 (histone deacetylase 8)
- GLA (galactosidase alpha)
- DBT (dihydrolipoamide branched chain transacylase E2)
- PRLR (prolactin receptor)
- IPO13 (importin 13)
- CSH1 (chorionic somatomammotropin hormone 1)
- MAPK10 (mitogen-activated protein kinase 10)
- SLC5A5 (solute carrier family 5 member 5)
- ASPG (asparaginase)
- PANX2 (pannexin 2)
- HDAC3 (histone deacetylase 3)
- PFN1 (profilin 1)
- EGFLAM (EGF like, fibronectin type III and laminin G domains)
- TMPRSS15 (transmembrane serine protease 15)
- PYURF (PIGY upstream open reading frame)
- DPAGT1 (dolichyl-phosphate N-acetylglucosaminephosphotransferase 1)
- THRA (thyroid hormone receptor alpha)
- RBPMS2 (RNA binding protein, mRNA processing factor 2)
- ISG15 (ISG15 ubiquitin like modifier)
- UBE2D3 (ubiquitin conjugating enzyme E2 D3)
- 18S
- ZP4 (zona pellucida glycoprotein 4)
- HSD17B6 (hydroxysteroid 17-beta dehydrogenase 6)
- DDB1 (damage specific DNA binding protein 1)
- ZP1 (zona pellucida glycoprotein 1)
- HLA-G (major histocompatibility complex, class I, G)
- PNPO (pyridoxamine 5'-phosphate oxidase)
- MCM2 (minichromosome maintenance complex component 2)
- MIER1 (MIER1 transcriptional regulator)
- KANSL3 (KAT8 regulatory NSL complex subunit 3)
- PVR (PVR cell adhesion molecule)
- CPEB1 (cytoplasmic polyadenylation element binding protein 1)
- ACVR2B (activin A receptor type 2B)
- NDUFV1 (NADH:ubiquinone oxidoreductase core subunit V1)
- ORC2 (origin recognition complex subunit 2)
- NDUFS4 (NADH:ubiquinone oxidoreductase subunit S4)
- B2M (beta-2-microglobulin)
- HHEX (hematopoietically expressed homeobox)
- SORBS2 (sorbin and SH3 domain containing 2)
- GSTO1 (glutathione S-transferase omega 1)
- CAMK2B (calcium/calmodulin dependent protein kinase II beta)
- HSPA4 (heat shock protein family A (Hsp70) member 4)
- NT5M (5',3'-nucleotidase, mitochondrial)
- AKT3 (AKT serine/threonine kinase 3)
- DHX38 (DEAH-box helicase 38)
- RIBC2 (RIB43A domain with coiled-coils 2)
- IRAG1 (inositol 1,4,5-triphosphate receptor associated 1)
- POU1F1 (POU class 1 homeobox 1)
- SP7 (Sp7 transcription factor)
- SUCO (SUN domain containing ossification factor)

Gene list: Chorion
